GO term: peroxisome
Species: Candida albicans SC5314
Database: Gene Ontology annotations
Description: A small organelle enclosed by a single membrane, and found in most eukaryotic cells. Contains peroxidases and other enzymes involved in a variety of metabolic processes including free radical detoxification, lipid catabolism and biosynthesis, and hydrogen peroxide metabolism.
Identifier: GO:0005777
Parent terms: is a microbody
Child terms with annotated genes: peroxisomal membrane (27); peroxisomal matrix (11)
Aspect: cellular component
Evidence codes: IBA biological aspect of ancestor; IDA direct assay; IEA electronic annotation; ISO sequence orthology; ISS sequence or structural similarity

Genes annotated directly (11):
- CAT2 (carnitine O-acetyltransferase): located in, IDA PMID:20522553; ISS PMID:15219562 | colocalizes with, IDA PMID:18281597 | is active in, IBA
- CTN3 (carnitine O-acetyltransferase): located in, ISS PMID:15219562; ISS PMID:12794933
- GND1 (phosphogluconate dehydrogenase (decarboxylating)): located in, IDA PMID:22094058
- ICL1 (isocitrate lyase 1): located in, IDA PMID:18832312
- MLS1 (malate synthase): located in, IDA PMID:18832312
- PEX1 (AAA family ATPase peroxin 1): located in, IDA PMID:27473887; IEA; ISO PMID:16978390
- PEX14 (Pex14p): located in, IEA
- PEX4 (E2 ubiquitin-protein ligase peroxin 4): located in, ISO PMID:16978390
- PEX6 (AAA family ATPase peroxin 6): located in, ISO PMID:16978390
- PEX7 (Pex7p): located in, ISO PMID:16978390
- ZWF1 (glucose-6-phosphate dehydrogenase): located in, IDA PMID:22094058

Genes annotated directly: located in, IEA | is active in, IBA (4):
- PXP2 (Pxp2p)
- CAALFM_C601470WA (uncharacterized protein)
- POX1 (Pox1p)
- POX1-3 (acyl-CoA oxidase)

Genes annotated directly: is active in, IBA (22):
- CAALFM_C602410WA (NAD(+) diphosphatase)
- POT1 (acetyl-CoA C-acyltransferase)
- SPS20 (Sps20p)
- TRP99 (Trp99p)
- VPS1 (dynamin-like GTPase)
- AHP1 (thioredoxin peroxidase)
- CAALFM_C406360CA (uncharacterized protein)
- IDP2 (isocitrate dehydrogenase (NADP(+)))
- POT1-2 (Pot1-2p)
- AHP2 (Ahp2p)
- FOX3 (Fox3p)
- ERG8 (phosphomevalonate kinase)
- CAALFM_C102270CA (uncharacterized protein)
- CAALFM_C305360CA (uncharacterized protein)
- VPS34 (phosphatidylinositol 3-kinase)
- FAT1 (long-chain fatty acid transporter)
- CAALFM_C200180CA (uncharacterized protein)
- IDP1 (isocitrate dehydrogenase (NADP(+)))
- DNM1 (dynamin-related GTPase)
- PCD1 (8-oxo-dGTP diphosphatase)
- FOX2 (bifunctional hydroxyacyl-CoA dehydrogenase/enoyl-CoA hydratase)
- CAT1 (catalase A)

Further genes annotated to more specific terms (33):
CAALFM_C111010CA, CAALFM_C200190CA, CAALFM_C205960CA, CAALFM_C205980CA, CAALFM_C205990CA, CAALFM_C300210CA, CAALFM_C304630WA, CAALFM_C304800CA, CAALFM_C400320CA, CAALFM_C501350WA, CAALFM_C601880WA, CAALFM_C602020CA, CAALFM_C602970CA, CAALFM_C700120WA, CAALFM_C701960WA, CAALFM_C703260CA, CAALFM_CR06930WA, CAALFM_CR08670CA, ECI1, HMG1, PEX11, PEX12, PEX13, PEX19, PEX2,
PEX3, PEX5, PXA1, PXA2, SRR1, SSK1, TES1, TES15
